# t1114

Organism: Homo sapiens
Source: Harmonizome dataset GeneRIF Biological Term Annotations
Set type: biological term
Association: gene-biological term associations from literature-supported statements describing functions of genes
Measurement: association by literature curation

Genes (7):
- CCND1 (cyclin D1)
- DDX6 (DEAD-box helicase 6)
- GSTP1 (glutathione S-transferase pi 1)
- IGH (immunoglobulin heavy locus)
- MS4A1 (membrane spanning 4-domains A1)
- NCAM1 (neural cell adhesion molecule 1)
- SOX11 (SRY-box transcription factor 11)
